Organism: Sus scrofa
Source: Gene Ontology annotations
Aspect: molecular function
Evidence codes: IBA biological aspect of ancestor; IEA electronic annotation; ISS sequence or structural similarity

Genes annotated directly (9):
- SETD2: enables, IEA; IBA
- SETD3 (SET domain containing 3, actin N3(tau)-histidine methyltransferase): enables, IEA
- SETD5 (SET domain containing 5): enables, IEA
- NSD3 (nuclear receptor binding SET domain protein 3): enables, IBA; IEA
- ASH1L: enables, IEA
- NSD1 (nuclear receptor binding SET domain protein 1): enables, IBA; IEA
- ZNF605 (zinc finger protein 605): enables, IBA
- SMYD2 (SET and MYND domain containing 2): enables, ISS; IBA; IEA
- NSD2 (nuclear receptor binding SET domain protein 2): enables, IBA; IEA

Further genes annotated to more specific terms (3):
- LOC100514009 (histone-lysine N-methyltransferase SETMAR)
- SMYD3 (SET and MYND domain containing 3)
- SMYD5 (SMYD family member 5)

GO term: histone H3K36 methyltransferase activity
Catalysis of the reaction: S-adenosyl-L-methionine + histone H3 L-lysine (position 36) = S-adenosyl-L-homocysteine + histone H3 N6-methyl-L-lysine (position 36). This reaction is the addition of a methyl group to the lysine residue at position 36 of the histone H3 protein.
Identifier: GO:0046975
Synonyms: histone H3K36 methylase activity; histone lysine N-methyltransferase activity (H3-K36 specific); histone methylase activity (H3-K36 specific); histone methyltransferase activity (H3-K36 specific); histone-H3K36 methyltransferase activity
Parent terms: is a protein-lysine N-methyltransferase activity; is a histone H3 methyltransferase activity
Child terms with annotated genes: histone H3K36 dimethyltransferase activity (4); histone H3K36 trimethyltransferase activity (4)
